Organism: Xenopus laevis
Source: Gene Ontology annotations
Aspect: biological process
Evidence codes: ISS sequence or structural similarity

Genes annotated directly (1):
- sde2.S (SDE2 telomere maintenance homolog (S. pombe) S homeolog): acts upstream of or within, ISS

GO term: endonucleolytic cleavage of tricistronic rRNA transcript (SSU-rRNA, 5.8S rRNA, LSU-rRNA)
Endonucleolytic cleavage of a pre-rRNA molecule originally produced as a tricistronic rRNA transcript that contains the Small SubUnit (SSU) rRNA, the 5.8S rRNA, and the Large SubUnit (LSU) rRNA, in that order, from 5' to 3' along the primary transcript. Primary ribosomal RNA transcripts with three genes, in this order, are produced in the nuclei of many eukaryotic species, including S. cerevisiae.
Identifier: GO:0000479
Parent terms: is a rRNA processing
